# negative regulation of hydrogen sulfide biosynthetic process (GO:1904827)

Organism: Homo sapiens
Source: miEAA, GO Annotations mature

microRNAs (1):
hsa-miR-21-5p
